Organism: Canis lupus familiaris
Source: Gene Ontology annotations
Aspect: biological process
Evidence codes: IBA biological aspect of ancestor; IEA electronic annotation; ISS sequence or structural similarity

Genes annotated directly (2):
- ITGB1BP1 (integrin subunit beta 1 binding protein 1): involved in, IBA; IEA
- PTEN (phosphatase and tensin homolog): involved in, ISS; IEA

Genes annotated directly: involved in, IEA (9):
CAPN2, CORO1C, CUL5, DLC1, DMTN, FAM107A, PHLDB2, RCC2, RNF7

GO term: negative regulation of focal adhesion assembly
Any process that stops, prevents, or reduces the frequency, rate or extent of focal adhesion assembly, the establishment and maturation of focal adhesions.
Identifier: GO:0051895
Synonyms: down regulation of focal adhesion formation; down-regulation of focal adhesion formation; downregulation of focal adhesion formation
Parent terms: is a negative regulation of cell-matrix adhesion; is a regulation of focal adhesion assembly; is a negative regulation of cell-substrate junction organization; is a negative regulation of cell junction assembly
Regulates: negatively regulates focal adhesion assembly
